# Isolated sulfite oxidase deficiency ORPHA:99731

Organism: Homo sapiens
Source: Enrichr library Orphanet Augmented 2021
Set type: genes associated with a disease
Resource: http://www.orphadata.org/

Genes (101):
- FAM47E (family with sequence similarity 47 member E)
- AP3S2 (adaptor related protein complex 3 subunit sigma 2)
- ETFB (electron transfer flavoprotein subunit beta)
- GSTA1 (glutathione S-transferase alpha 1)
- PTGR1 (prostaglandin reductase 1)
- ADI1 (acireductone dioxygenase 1)
- PCCA (propionyl-CoA carboxylase subunit alpha)
- MLXIPL (MLX interacting protein like)
- THNSL2 (threonine synthase like 2)
- TRPM4 (transient receptor potential cation channel subfamily M member 4)
- LPIN3 (lipin 3)
- ADCY6 (adenylate cyclase 6)
- GRTP1 (growth hormone regulated TBC protein 1)
- LRRC75B (leucine rich repeat containing 75B)
- SLC46A1 (solute carrier family 46 member 1)
- MYORG (myogenesis regulating glycosidase)
- RGL3 (ral guanine nucleotide dissociation stimulator like 3)
- LDHD (lactate dehydrogenase D)
- PCCB (propionyl-CoA carboxylase subunit beta)
- CHP1 (calcineurin like EF-hand protein 1)
- KIAA0319L (KIAA0319 like)
- KIF12 (kinesin family member 12)
- GLOD5 (glyoxalase domain containing 5)
- MTARC2 (mitochondrial amidoxime reducing component 2)
- FAH (fumarylacetoacetate hydrolase)
- PPM1H (protein phosphatase, Mg2+/Mn2+ dependent 1H)
- ACADSB (acyl-CoA dehydrogenase short/branched chain)
- CMBL (carboxymethylenebutenolidase homolog)
- UNC13B (unc-13 homolog B)
- NDUFS2 (NADH:ubiquinone oxidoreductase core subunit S2)
- IVD (isovaleryl-CoA dehydrogenase)
- EHHADH (enoyl-CoA hydratase and 3-hydroxyacyl CoA dehydrogenase)
- CRAT (carnitine O-acetyltransferase)
- TST (thiosulfate sulfurtransferase)
- TOM1L1 (target of myb1 like 1 membrane trafficking protein)
- ADSS1 (adenylosuccinate synthase 1)
- DOCK6 (dedicator of cytokinesis 6)
- ZFYVE21 (zinc finger FYVE-type containing 21)
- AIG1 (androgen induced 1)
- HYAL1 (hyaluronidase 1)
- HRC (histidine rich calcium binding protein)
- HABP2 (hyaluronan binding protein 2)
- ENTPD5 (ectonucleoside triphosphate diphosphohydrolase 5)
- ALPK3 (alpha kinase 3)
- ACSS2 (acyl-CoA synthetase short chain family member 2)
- THRB (thyroid hormone receptor beta)
- HMGCS2 (3-hydroxy-3-methylglutaryl-CoA synthase 2)
- SUOX (sulfite oxidase)
- MMAB (metabolism of cobalamin associated B)
- GPRC5C (G protein-coupled receptor class C group 5 member C)
- FAXDC2 (fatty acid hydroxylase domain containing 2)
- FOLH1B (folate hydrolase 1B (pseudogene))
- ICA1 (islet cell autoantigen 1)
- ACY1 (aminoacylase 1)
- ALDH6A1 (aldehyde dehydrogenase 6 family member A1)
- SDSL (serine dehydratase like)
- AQP7 (aquaporin 7)
- BPHL (biphenyl hydrolase like)
- MTFR1L (mitochondrial fission regulator 1 like)
- GPD1 (glycerol-3-phosphate dehydrogenase 1)
- TACC2 (transforming acidic coiled-coil containing protein 2)
- ALDH1L1 (aldehyde dehydrogenase 1 family member L1)
- CYB5A (cytochrome b5 type A)
- BCAM (basal cell adhesion molecule (Lutheran blood group))
- DHTKD1 (dehydrogenase E1 and transketolase domain containing 1)
- HPN (hepsin)
- SELENBP1 (selenium binding protein 1)
- ABCC6P1 (ATP binding cassette subfamily C member 6 pseudogene 1)
- MYH14 (myosin heavy chain 14)
- AR (androgen receptor)
- MTARC1 (mitochondrial amidoxime reducing component 1)
- PBLD (phenazine biosynthesis like protein domain containing)
- CPT2 (carnitine palmitoyltransferase 2)
- FN3K (fructosamine 3 kinase)
- DUSP3 (dual specificity phosphatase 3)
- AFMID (arylformamidase)
- MPST (mercaptopyruvate sulfurtransferase)
- ADH1C (alcohol dehydrogenase 1C (class I), gamma polypeptide)
- CTNND1 (catenin delta 1)
- CHDH (choline dehydrogenase)
- C11orf52 (chromosome 11 open reading frame 52)
- AZGP1 (alpha-2-glycoprotein 1, zinc-binding)
- GHR (growth hormone receptor)
- HOGA1 (4-hydroxy-2-oxoglutarate aldolase 1)
- VSIG10 (V-set and immunoglobulin domain containing 10)
- PNKD (PNKD metallo-beta-lactamase domain containing)
- HMGCL (3-hydroxy-3-methylglutaryl-CoA lyase)
- SDHC (succinate dehydrogenase complex subunit C)
- PLEKHA6 (pleckstrin homology domain containing A6)
- PTGR2 (prostaglandin reductase 2)
- ABCC6P2 (ATP binding cassette subfamily C member 6 pseudogene 2)
- RAB17 (RAB17, member RAS oncogene family)
- GSTZ1 (glutathione S-transferase zeta 1)
- HOOK2 (hook microtubule tethering protein 2)
- FZD4 (frizzled class receptor 4)
- TRUB2 (TruB pseudouridine synthase family member 2)
- LAMB2 (laminin subunit beta 2)
- GOLT1A (golgi transport 1A)
- SPRYD4 (SPRY domain containing 4)
- C6 (complement C6)
- ACOX2 (acyl-CoA oxidase 2)
